gga-miR-6642-3p
Gallus gallus, miRDB v6.0

Method: targets predicted by MirTarget, scored from 50 to 100; a score above 80 is most likely real

Transcript models since retired from RefSeq, score 80 or more (1):
- XM_004937669
